CCND2
Homo sapiens, Harmonizome dataset Pathway Commons Protein-Protein Interactions

cyclin D2. The protein encoded by this gene belongs to the highly conserved cyclin family, whose members are characterized by a dramatic periodicity in protein abundance through the cell cycle. Cyclins function as regulators of CDK kinases. Different cyclins exhibit distinct expression and degradation patterns which contribute to the temporal coordination of each mitotic event. This cyclin forms a complex with CDK4 or CDK6 and functions as a regulatory subunit of the complex, whose activity is required for cell cycle G1/S transition. This protein has been shown to interact with and be involved in the phosphorylation of tumor suppressor protein Rb. Knockout studies of the homologous gene in mouse suggest the essential roles of this gene in ovarian granulosa and germ cell proliferation. High level expression of this gene was observed in ovarian and testicular tumors. Mutations in this gene are associated with megalencephaly-polymicrogyria-polydactyly-hydrocephalus syndrome 3 (MPPH3). [provided by RefSeq, Sep 2014] (NCBI Entrez Gene Database, 894)

Link: http://www.ncbi.nlm.nih.gov/gene/894
Set type: interacting protein
Association: protein-protein associations from low-throughput or high-throughput protein-protein interaction data
Measurement: association by data aggregation

Genes (71):
AKAP8, AMY2A, C2CD5, CABLES1, CABLES2, CALM1, CCNA2, CCNB1, CCND3, CCNH, CCT2, CCT3, CCT4, CCT5, CCT6A, CCT7, CCT8, CDK18, CDK2, CDK3, CDK4, CDK5, CDK5R1, CDK6, CDK7,
CDKL3, CDKN1A, CDKN1B, CDKN2A, CDKN2B, CDKN2C, CDKN2D, DCLK3, DMBT1, DMTF1, E2F1, E2F2, E2F3, E2F4, E2F5, FBXL2, FIBP, FOXM1, GLUD1, GSK3B, H1-1, HDAC1, HSP90AA1, HSP90AB1, MAPK14,
MNAT1, NPDC1, PCGF2, PIGR, PSMD10, RB1, RBL1, RBL2, RBX1, RUNX1, SERTAD1, STIP1, SUV39H1, TCP1, TFDP1, TFDP2, TMEM94, TRAP1, TSC2, UBC, WDR33
